# regulation of lipid kinase activity

Organism: Homo sapiens
Source: Harmonizome dataset GO Biological Process Annotations 2023
Set type: biological process
Association: gene-biological process associations from curated gene annotations
Measurement: association by literature curation

Any process that modulates the frequency, rate or extent of lipid kinase activity, the catalysis of the transfer of a phosphate group, usually from ATP, to a simple or complex lipid. (Gene Ontology, GO_0043550)

Genes (12):
- EEF1A1 (eukaryotic translation elongation factor 1 alpha 1)
- EEF1A2 (eukaryotic translation elongation factor 1 alpha 2)
- F2 (coagulation factor II, thrombin)
- PIK3R1 (phosphoinositide-3-kinase regulatory subunit 1)
- PIK3R2 (phosphoinositide-3-kinase regulatory subunit 2)
- PIK3R3 (phosphoinositide-3-kinase regulatory subunit 3)
- PPP2R5A (protein phosphatase 2 regulatory subunit B'alpha)
- RB1 (RB transcriptional corepressor 1)
- RBL1 (RB transcriptional corepressor like 1)
- RBL2 (RB transcriptional corepressor like 2)
- WDR81 (WD repeat domain 81)
- WDR91 (WD repeat domain 91)

Link: http://amigo.geneontology.org/amigo/term/GO_0043550
